Fructosuria
Rattus norvegicus, PathWhiz, Enrichment Map gene sets

Identifier: PW122105
Note: members projected from human orthologs

Genes (13):
Akr1b1 Aldoa Fbp1 Gmds Gmppa Khk Mpi Pfkfb1 Pfkl Pmm1 Sord Tpi1l2 Uxs1
